PMC5606074-12957 2017 1244 MOESM2 ESM.xlsx-Up gene-Unnamed 1
Homo sapiens, Enrichr library Rummagene signatures

Study: PMC5606074
Set type: gene sets mined from supplementary tables of open-access papers
Resource: https://rummagene.com/

Labelled up (83):
ETS1 SMAD3 TFAP2A ARX FLI1 SOX2 GLI2 RARA FOS BRCA1 GLI1 LEF1 E2F3 EGR3 SREBF1 E2F4 JUND CEBPB TP53 STAT3 SPI1 ATF2 PAX6 RBPJ HBP1
YY1 POU3F1 SOX10 NOTCH1 ELK1 MITF WT1 MYBL1 FOXO1 TCF7L2 JUN TCF7 E2F2 OLIG1 POU5F1B ATF1 SP1 USF1 E2F1 EGR2 USF2 EGR1 SIX3 STAT5A STAT5B
NFYA NR5A1 NFKB1 POU2F2 SMAD6 ATF6 SREBF2 SMAD2 POU5F1 PAX2 CREB1 ATF3 PPARG SMAD4 NFIA MYB CTNNB1 HIF1A PAX1 CEBPA CDKN1A FOXO3 GATA1 SMAD1 SP3
ESR1 FOXH1 CREBBP RELA EBF1 REL RXRA POU1F1
